Organism: Homo sapiens
Source: Enrichr library Jensen TISSUES
Set type: genes or proteins expressed in a tissue or cell type
Resource: http://tissues.jensenlab.org/

Genes (26):
- AKT1 (AKT serine/threonine kinase 1)
- CASP3 (caspase 3)
- CCL17 (C-C motif chemokine ligand 17)
- CCL22 (C-C motif chemokine ligand 22)
- EGF (epidermal growth factor)
- EGFR (epidermal growth factor receptor)
- FLG (filaggrin)
- HMOX1 (heme oxygenase 1)
- IL1B (interleukin 1 beta)
- IL6 (interleukin 6)
- IVL (involucrin)
- JUN (Jun proto-oncogene, AP-1 transcription factor subunit)
- KEAP1 (kelch like ECH associated protein 1)
- KRT1 (keratin 1)
- KRT10 (keratin 10)
- LORICRIN (loricrin cornified envelope precursor protein)
- MAPK8 (mitogen-activated protein kinase 8)
- MMP1 (matrix metallopeptidase 1)
- MMP9 (matrix metallopeptidase 9)
- PARP1 (poly(ADP-ribose) polymerase 1)
- PTGS2 (prostaglandin-endoperoxide synthase 2)
- STAT1 (signal transducer and activator of transcription 1)
- TGFB1 (transforming growth factor beta 1)
- TNF (tumor necrosis factor)
- TP53 (tumor protein p53)
- ZNF69 (zinc finger protein 69)

Set: HaCaT_cell
